aldehyde metabolic process
Xenopus laevis, Gene Ontology annotations

The chemical reactions and pathways involving aldehydes, any organic compound with the formula R-CH=O, as carried out by individual cells.

Identifier: GO:0006081
Synonyms: aldehyde metabolism; alkanal metabolic process; alkanal metabolism
Parent terms: is a metabolic process
Child terms with annotated genes: methylglyoxal metabolic process (6); glyceraldehyde-3-phosphate metabolic process (4); pyridoxal 5'-phosphate metabolic process (2); aldehyde biosynthetic process (3); aldehyde catabolic process (10); formaldehyde metabolic process (3); glyoxylate metabolic process (1)
Aspect: biological process
Evidence codes: IEA electronic annotation

Genes annotated directly: acts upstream of or within, IEA (4):
aldh3a2.S, aldh3b1.L, aldh3a2.L, aldh3b2.L

Further genes annotated to more specific terms (17):
- adh5.L (alcohol dehydrogenase 5 (class III), chi polypeptide L homeolog)
- akr1a1.L (aldo-keto reductase family 1, member A1 (aldehyde reductase) L homeolog)
- akr1a1.S (aldo-keto reductase family 1, member A1 (aldehyde reductase) S homeolog)
- esd.L (esterase D L homeolog)
- esd.S (esterase D S homeolog)
- hagh.L (hydroxyacylglutathione hydrolase L homeolog)
- hagh.S (hydroxyacylglutathione hydrolase S homeolog)
- haghl.S (hydroxyacylglutathione hydrolase like S homeolog)
- mgat4a.L (alpha-1,3-mannosyl-glycoprotein 4-beta-N-acetylglucosaminyltransferase A L homeolog)
- pdxk.L (pyridoxal kinase L homeolog)
- pdxk.S (pyridoxal kinase S homeolog)
- pnkd.L (PNKD, MBL domain containing L homeolog)
- pnkd.S (PNKD, MBL domain containing S homeolog)
- rpia.L (ribose 5-phosphate isomerase A L homeolog)
- tkt.L (transketolase L homeolog)
- tkt.S (transketolase S homeolog)
- tpi1.S (triosephosphate isomerase 1 S homeolog)
